Organism: Homo sapiens
Source: KEA3, GTEx.coexp library
Content: genes co-expressed with the kinase across GTEx samples

Co-expressed genes (300):
AAK1, AASDHPPT, ACTR3B, ADAM23, ADGRB2, AGAP2, AJAP1, AK5, AKAP5, ALDH5A1, ANKRD34C-AS1, ANKRD46, ANKS1B, AP4S1, APBA1, ARF3, ARHGEF9, ARPP19, ASTN1, ATL1, ATP2B1, ATP2B1-AS1, ATP6V1E1, ATP6V1H, ATP9A,
B3GALT1, B4GAT1, BAG4, BLOC1S2, BLTP3B, BMERB1, BRINP1, BRMS1L, BTBD10, BTBD9, C11orf87, C1orf216, C1orf52, C2orf69, C2orf80, C4orf50, CACNA1E, CACNA2D3, CACNG3, CACNG8, CALM1, CALM3, CAMK1G, CAMKV, CCM2,
CDH8, CDH9, CDK5, CDK5R1, CDK5R2, CELF2-DT, CELF4, CELF5, CFAP20DC-AS1, CGREF1, CHN1, CHRNB2, CLVS1, CNKSR2, COA6, CRACDL, CSMD2, CSMD3, CSRNP3, CTXN2, CYFIP2, DACH2, DCTN1-AS1, DCX, DDN,
DLG4, DLGAP1, DLGAP3, DNAJC7, DPF1, EFNB3, EID2, EIF4E, EIPR1, EPHX4, ERC2, FAM120A2P, FAM217B, FBXL16, FBXL17, FBXW11, FGF13, FKBP1B, FOXG1, FRMPD4, FRRS1L, GABRA3, GABRA4, GABRA5, GABRB3,
GABRG2, GAD1, GAD2, GDAP1, GLRB, GNAL, GNG3, GPHN, GPR158-AS1, GPRASP3, GRIA1, GRIA2, GRIA3, GRIN2B, GRM5, GRM7, HMGCLL1, HPCAL4, HPRT1, HTR6, ICAM5, IDS, INHBA-AS1, JAKMIP1, JPH3,
JPH4, KCNAB2, KCNF1, KCNIP4, KCNK4, KCNQ3, KCNQ5, KCTD16, KIAA1549L, KIF1B, KIF3C, KLHL2, KRT222, LGI1, LINC01122, LINC01494, LINC01616, LINC01963, LINC02389, LMBRD2, LMTK3, LRRC7, LRRTM1, LRRTM2, LRRTM3,
LRTM2, LYSMD2, MAGEE1, MAP2, MAP2K4, MAP7D2, MAPK1, MAPK9, MAPRE3, MLLT11, MOAP1, MYO5A, MYT1L, MZT1, NAP1L2, NAPB, NAPG, NCDN, NCEH1, NECAB2, NETO1, NETO2, NGRN, NKIRAS1, NKRF,
NRG3, NRSN1, NSF, NSG2, OCIAD1, OLA1, OLFM3, OPA1, OPRK1, PACSIN1, PCDH8, PCDHGC5, PCMT1, PDXP, PFN2, PGM2L1, PHACTR1, PIANP, PIGX, PITHD1, PLPPR3, PLPPR4, PLPPR5, PNMA2, POLR3K,
PPFIA2, PPP1R16B, PPP1R3F, PPP2CA, PPP2R2B, PPP3CA, PPP3CB, PPP3R1, PPP4R4, PREPL, PRKACB, PRKCB, PRKCG, PRMT8, PRRT3, RAB39B, RAB3A, RAB3C, RAB6A, RAB6B, RALYL, RAP2A, RAPGEF4-AS1, RBFOX1, RFK,
RGS7, RIMKLA, RNF11, RNF157, RPRML, RTN3, SCAMP1, SCN2B, SCN3B, SDHAF4, SEMA6B, SEPTIN3, SGTB, SH2D5, SHISA7, SLC32A1, SLC4A10, SLC9A6, SMIM13, SMIM45, SNN, SNRNP27, SNTG1, SNX10, SNX32,
SORCS3, SOWAHA, SOX1-OT, SP9, SPRYD7, ST8SIA3, STAU2, STK32C, STOML1, SUB1, SULT4A1, SUMO3, SV2A, SVOP, SYN2, SYNJ1, SYNPR, SYP, SYT1, SYT5, TAGLN3, TATDN3, TERF2, TMEM132D, TMEM170B,
TMEM271, TOMM70, TRAPPC6B, TRIM23, TSPAN7, TSPYL1, TSPYL4, UBE2V2, UBQLN2, UCHL5, UROS, VBP1, VSTM2A, VSTM2A-OT1, WASF1, WDR7, WNT10B, WSB2, YWHAB, YWHAG, YWHAH, ZFP1, ZMAT2, ZNF365, ZNF804A

Kinase: MAP2K1 (mitogen-activated protein kinase kinase 1)
